GO term: positive regulation of G2/MI transition of meiotic cell cycle
Species: Gallus gallus
Database: Gene Ontology annotations
Description: Any signaling pathway that activates or increases the activity of a cell cycle cyclin-dependent protein kinase to modulate the switch from G2 phase to MI phase of the meiotic cell cycle.
Identifier: GO:0110032
Parent terms: is a regulation of G2/MI transition of meiotic cell cycle; is a positive regulation of meiotic cell cycle phase transition; is a positive regulation of cell cycle G2/M phase transition
Regulates: positively regulates G2/MI transition of meiotic cell cycle
Aspect: biological process
Evidence codes: IBA biological aspect of ancestor

Genes annotated directly (1):
- CDC25A (cell division cycle 25A): involved in, IBA
